# tracheal primordium

Organism: Drosophila melanogaster
Source: FlyBase phenotype annotations (phenotypic class, or the anatomical structure affected)

Primordium of a single tracheal metamere of the embryonic/larval tracheal system from its appearance as a placode during stage 11 to the completion of fusion with adjacent tracheal metameres in stage 15/16. There are 10 pairs of tracheal primordia - one pair in each segment from T2 to A8. Each tracheal primordium originates as a slight depression in the lateral ectoderm during stage 10 known as a tracheal placode. During stage 11, these placodes invaginate to form tracheal pits that elongate and branch. These pits close over during stage 13. Fusion of tracheal primordia begins at stage 14 with fusion of the dorsal trunk primordia and is complete by early stage 16.

Genes whose perturbation gives this phenotype (12):
- btl (breathless): btl<724> (embryonic stage) PMID:28087625; btl<LG19> PMID:16818611
- cv-c (crossveinless c): cv-c<7> PMID:16818611
- Egfr (Epidermal growth factor receptor): Egfr<f2> PMID:16818611
- ems (empty spiracles): ems<2> PMID:11992723
- fand (fandango): fand<P218> (embryonic stage) PMID:28087625; fand<H124> (embryonic stage) PMID:28087625
- Pten (Phosphatase and tensin homolog): Pten<c494> (ectopic, germline clone, maternal effect) PMID:11740943; Pten<c494> (germline clone, maternal effect) PMID:11740943
- rho (rhomboid): rho<7M43> PMID:16818611
- Rho1 (Rho1): Rho1<72R> PMID:16818611
- salm (spalt major): salm<32FP-5> PMID:16818611; salm<3> (ectopic) PMID:8681802; salm<16> (ectopic) PMID:8681802
- spi (spitz): spi<2> PMID:16818611
- trh (trachealess): trh<1> PMID:16818611
- zip (zipper): zip<1> PMID:16818611

Further genes annotated to more specific terms (74):
- comm (commissureless)
- dpy (dumpy)
- Cdc42 (Cell division cycle 42)
- sty (sprouty)
- Antp::Ubx
- dnd (dead end)
- Moe (Moesin)
- kni (knirps)
- trn (tartan)
- Sec24CD (Secretory 24CD)
- 2L0439
- shi (shibire)
- vari (varicose)
- Nrg (Neuroglian)
- Fas2 (Fasciclin 2)
- mys (myospheroid)
- put (punt)
- bnl (branchless)
- Lac (Lachesin)
- Atpalpha (Na pump alpha subunit)
- hop (hopscotch)
- tgo (tango)
- lolal (lola like)
- Gli (Gliotactin)
- pio (piopio)
- vvl (ventral veins lacking)
- nrv2 (nervana 2)
- Mrtf (Myocardin-related transcription factor)
- conv (convoluted)
- rib (ribbon)
- tll (tailless)
- grh (grainy head)
- dmt (dalmatian)
- RhoGAP93B (Rho GTPase activating protein at 93B)
- rtv (retroactive)
- Lam (Lamin)
- Rab35 (Rab35)
- jing (jing)
- Sec5 (Secretory 5)
- fang
- Cdk4 (Cyclin-dependent kinase 4)
- pck (pickel)
- pnt (pointed)
- shot (short stop)
- crp (cropped)
- kst (karst)
- Rab39 (Rab39)
- Gyc76C (Guanylyl cyclase at 76C)
- stac (staccato)
- awd (abnormal wing discs)
- verm (vermiform)
- form3 (formin 3)
- Stat92E (Signal-transducer and activator of transcription protein at 92E)
- noc (no ocelli)
- wg (wingless)
- hh (hedgehog)
- bou (boudin)
- robo1 (roundabout 1)
- Mkp3 (Mitogen-activated protein kinase phosphatase 3)
- caps (capricious)
- foi (fear-of-intimacy)
- emp (epithelial membrane protein)
- Ubx (Ultrabithorax)
- robo2 (roundabout 2)
- pyd (polychaetoid)
- drn (doctor no)
- kkv (krotzkopf verkehrt)
- sinu (sinuous)
- gloin
- elB (elbow B)
- arm (armadillo)
- sli (slit)
- mmy (mummy)
- bs (blistered)

Identifier: FBbt:00005037
Synonyms: P2 TrachP
Parent terms: is a developing embryonic structure; is a primordium; is a dorsal ectoderm derivative; part of presumptive embryonic/larval tracheal system
Child terms with annotated genes: mesothoracic tracheal primordium (3); metathoracic tracheal primordium (4); abdominal tracheal primordium (2); tracheal pit (79)
